Disease: Colitis, Ischemic
Species: Homo sapiens
Database: DisGeNET, all sources
UMLS: C0162529
Class: Disease or Syndrome

Score below 0.1, mostly text-mined (15):
SERPINE1 F5 HIF1A HSPA5 IL6 MMP2 MMP9 MTHFR PC PLG PROC VEGFA IL32 ABCG2 SMUG1
